Compound: GS-2278
Species: Homo sapiens
Database: Probes & Drugs

Targets (5):
- LPAR1 (lysophosphatidic acid receptor 1): biochemical pActivity 7.22; cellular pActivity 7.42
- ABCB11 (ATP binding cassette subfamily B member 11): cellular pActivity 4.66
- LPAR2 (lysophosphatidic acid receptor 2): cellular pActivity 5.59
- SLCO1B3 (solute carrier organic anion transporter family member 1B3): cellular pActivity 4.82
- SLCO1B1 (solute carrier organic anion transporter family member 1B1): cellular pActivity 4.89
